# hasa

Organism: Homo sapiens
Source: Harmonizome dataset GeneRIF Biological Term Annotations
Set type: biological term
Association: gene-biological term associations from literature-supported statements describing functions of genes
Measurement: association by literature curation

Genes (9):
NPPB, BCL3, CRYAB, MAPK9, JUN, RAB27A, LGALS3, MAPK8, KCNJ8
